Organism: Macaca mulatta
Source: Gene Ontology annotations
Aspect: molecular function
Evidence codes: IEA electronic annotation

Genes annotated directly: enables, IEA (8):
- AGR2 (anterior gradient 2, protein disulphide isomerase family member)
- LARGE2 (LARGE xylosyl- and glucuronyltransferase 2)
- VCL (vinculin)
- MAP2 (microtubule associated protein 2)
- DAG1
- PLEC (plectin)
- DMD (dystrophin)
- AGR3 (anterior gradient 3, protein disulphide isomerase family member)

GO term: dystroglycan binding
Binding to dystroglycan, a glycoprotein found in non-muscle tissues as well as in muscle tissues, often in association with dystrophin. The native dystroglycan cleaved into two non-covalently associated subunits, alpha (N-terminal) and beta (C-terminal).
Identifier: GO:0002162
Parent terms: is a protein binding
